dopamine receptor signaling pathway (GO:0007212)
Danio rerio, FishEnrichr library GO Biological Process 2018

Set type: genes annotated to a Gene Ontology biological process

Genes (20):
- drd1a (dopamine receptor D1a)
- drd1b (dopamine receptor D1b)
- drd2a (dopamine receptor D2a)
- drd2b (dopamine receptor D2b)
- drd2l (dopamine receptor D2 like)
- drd3 (dopamine receptor D3)
- drd4-rs (dopamine receptor D4 related sequence)
- drd4a (dopamine receptor D4a)
- drd6b (dopamine receptor D6b)
- drd7 (dopamine receptor D7)
- gna11a (G protein subunit alpha 11a)
- gna11b (G protein subunit alpha 11b)
- gna14 (G protein subunit alpha 14)
- gna14a (G protein subunit alpha 14a)
- gna15.3 (G protein subunit alpha 15, tandem duplicate 3)
- gnao1a (G protein subunit alpha o1a)
- gnao1b (G protein subunit alpha o1b)
- gnas (GNAS complex locus)
- LOC563567 (D(1)-like dopamine receptor)
- si:ch211-207c7
